Organism: Homo sapiens
Source: RegNetwork

Targets (1):
- POLR2H (RNA polymerase II, I and III subunit H)

Regulator: POLR2I (RNA polymerase II subunit I)
